# KLRC2

Organism: Homo sapiens
Source: miEAA, miRTarBase mature

microRNAs (2):
- hsa-miR-335-5p
- hsa-miR-26b-5p
